GO term: protein neddylation
Species: Bos taurus
Database: Gene Ontology annotations
Description: Covalent attachment of the ubiquitin-like protein NEDD8 (RUB1) to another protein.
Identifier: GO:0045116
Synonyms: RUB1-protein conjugation
Parent terms: is a protein modification by small protein conjugation
Aspect: biological process
Evidence codes: IBA biological aspect of ancestor; IEA electronic annotation; ISS sequence or structural similarity

Genes annotated directly (7):
- UBA3 (ubiquitin like modifier activating enzyme 3): involved in, IEA
- NEDD8 (NEDD8 ubiquitin like modifier): involved in, IBA
- E1BJ64: involved in, IBA
- RNF7 (ring finger protein 7): involved in, IEA
- UBE2F (ubiquitin conjugating enzyme E2 F (putative)): involved in, ISS; IBA; IEA
- NAE1 (NEDD8 activating enzyme E1 subunit 1): involved in, IEA
- UBE2M (ubiquitin conjugating enzyme E2 M): involved in, ISS; IBA; IEA
